# BUSPIRONE

Organism: Homo sapiens
Source: Probes & Drugs

Targets (38):
- ABCB11 (ATP binding cassette subfamily B member 11): biochemical pActivity 4.22
- ADRA1A (adrenoceptor alpha 1A): partial agonist; biochemical pActivity 6.24; cellular pActivity 6.43
- ADRA1B (adrenoceptor alpha 1B): partial agonist; biochemical pActivity 6.24; cellular pActivity 6.43
- ADRA1D (adrenoceptor alpha 1D): partial agonist; biochemical pActivity 6.24; cellular pActivity 6.43
- ADRA2A (adrenoceptor alpha 2A): biochemical pActivity 5.15
- ADRA2B (adrenoceptor alpha 2B): biochemical pActivity 5.15
- ADRA2C (adrenoceptor alpha 2C): biochemical pActivity 5.15
- ALDH1A1 (aldehyde dehydrogenase 1 family member A1): biochemical pActivity 5.4
- CHRM1 (cholinergic receptor muscarinic 1): biochemical pActivity 4.7
- CNR1 (cannabinoid receptor 1): biochemical pActivity 4.76
- CYP1A2 (cytochrome P450 family 1 subfamily A member 2): biochemical pActivity 4.5
- CYP2C9 (cytochrome P450 family 2 subfamily C member 9): biochemical pActivity 5.1
- CYP2D6 (cytochrome P450 family 2 subfamily D member 6 (gene/pseudogene)): biochemical pActivity 4.75
- CYP3A4 (cytochrome P450 family 3 subfamily A member 4): biochemical pActivity 4.85
- DRD1 (dopamine receptor D1): biochemical pActivity 4.89
- DRD2 (dopamine receptor D2): antagonist; biochemical pActivity 6.62; cellular pActivity 6.73
- DRD3 (dopamine receptor D3): antagonist; biochemical pActivity 6.75; cellular pActivity 7.59
- DRD4 (dopamine receptor D4): antagonist; biochemical pActivity 6.99
- DRD5 (dopamine receptor D5): biochemical pActivity 6.92
- FFP: biochemical pActivity 4.3
- HIF1A (hypoxia inducible factor 1 subunit alpha): biochemical pActivity 4.9
- HRH1 (histamine receptor H1): biochemical pActivity 4.96
- HTR1A (5-hydroxytryptamine receptor 1A): partial agonist; biochemical pActivity 7.85; cellular pActivity 7.48; drug target
- HTR1B (5-hydroxytryptamine receptor 1B): biochemical pActivity 7.02
- HTR1D (5-hydroxytryptamine receptor 1D): biochemical pActivity 7.02
- HTR1F (5-hydroxytryptamine receptor 1F): biochemical pActivity 7.02
- HTR2A (5-hydroxytryptamine receptor 2A): biochemical pActivity 5.68
- HTR2B (5-hydroxytryptamine receptor 2B): biochemical pActivity 5.68
- HTR2C (5-hydroxytryptamine receptor 2C): biochemical pActivity 5.68
- HTR6 (5-hydroxytryptamine receptor 6): biochemical pActivity 6.4
- HTR7 (5-hydroxytryptamine receptor 7): partial agonist, antagonist; biochemical pActivity 6.42; cellular pActivity 6.08
- KCNH2 (potassium voltage-gated channel subfamily H member 2): biochemical pActivity 5.07
- KDM4E (lysine demethylase 4E): biochemical pActivity 4.4
- PMP22 (peripheral myelin protein 22): biochemical pActivity 4.07
- SIGMAR1 (sigma receptor chaperone 1): biochemical pActivity 7.01; cellular pActivity 6.48
- SLC22A2 (solute carrier family 22 member 2): cellular pActivity 4.92
- SLC47A1 (solute carrier family 47 member 1): cellular pActivity 5.77
- SLC47A2 (solute carrier family 47 member 2): cellular pActivity 4.34
